Organism: Homo sapiens
Source: Enrichr library BioPlex 2017
Set type: proteins that physically interact with the named protein or belong to its complex
Resource: http://bioplex.hms.harvard.edu/

Genes (82):
AFG2B, AMER1, ARMC8, CINP, DDX28, FASTKD2, GADD45GIP1, GID4, GID8, GNPNAT1, HNRNPA1, HSPD1, HTRA2, LONP1, MAEA, MALSU1, MARS2, MCAT, MKLN1, MRM3, MRPL1, MRPL10, MRPL11, MRPL12, MRPL13,
MRPL15, MRPL16, MRPL17, MRPL18, MRPL19, MRPL2, MRPL20, MRPL21, MRPL22, MRPL23, MRPL24, MRPL27, MRPL28, MRPL3, MRPL30, MRPL32, MRPL33, MRPL34, MRPL35, MRPL38, MRPL39, MRPL40, MRPL41, MRPL42, MRPL43,
MRPL44, MRPL45, MRPL46, MRPL47, MRPL48, MRPL49, MRPL50, MRPL51, MRPL52, MRPL53, MRPL55, MRPL57, MRPL58, MRPL9, MRPS18A, MRPS30, MSI2, MTERF3, NGRN, PTCD1, RANBP10, RMND5A, RMND5B, RPUSD3, RPUSD4,
SACK1H, SAV1, TRUB2, WDR26, YARS2, ZMYND19, ZSWIM8

Gene list: MRPL4
